platelet aggregation
Homo sapiens, Harmonizome dataset GO Biological Process Annotations 2023

The adhesion of one platelet to one or more other platelets via adhesion molecules. (Gene Ontology, GO_0070527)

Link: http://amigo.geneontology.org/amigo/term/GO_0070527
Set type: biological process
Association: gene-biological process associations from curated gene annotations
Measurement: association by literature curation

Genes (36):
- PPIA (peptidylprolyl isomerase A)
- FGB (fibrinogen beta chain)
- PIK3CB (phosphatidylinositol-4,5-bisphosphate 3-kinase catalytic subunit beta)
- PIK3CG (phosphatidylinositol-4,5-bisphosphate 3-kinase catalytic subunit gamma)
- STXBP3 (syntaxin binding protein 3)
- METAP1 (methionyl aminopeptidase 1)
- CSRP1 (cysteine and glycine rich protein 1)
- FGL1 (fibrinogen like 1)
- FLNA (filamin A)
- PDGFRA (platelet derived growth factor receptor alpha)
- ACTB (actin beta)
- GP1BA (glycoprotein Ib platelet subunit alpha)
- MYH9 (myosin heavy chain 9)
- TYRO3 (TYRO3 protein tyrosine kinase)
- FIBP (FGF1 intracellular binding protein)
- HBB (hemoglobin subunit beta)
- MYL12A (myosin light chain 12A)
- TLN1 (talin 1)
- UBASH3B (ubiquitin associated and SH3 domain containing B)
- ACTG1 (actin gamma 1)
- FGA (fibrinogen alpha chain)
- RAP2B (RAP2B, member of RAS oncogene family)
- MYL9 (myosin light chain 9)
- P2RY12 (purinergic receptor P2Y12)
- FGG (fibrinogen gamma chain)
- GATA1 (GATA binding protein 1)
- VCL (vinculin)
- HSPB1 (heat shock protein family B (small) member 1)
- ITGB3 (integrin subunit beta 3)
- ILK (integrin linked kinase)
- STXBP1 (syntaxin binding protein 1)
- GNAS (GNAS complex locus)
- FERMT3 (FERM domain containing kindlin 3)
- ACTN1 (actinin alpha 1)
- PLEK (pleckstrin)
- CLIC1 (CLIC family member 1)
